MP_ABNORMAL_OVARY_WEIGHT
Mus musculus, MSigDB 2026.2.Mm, Mammalian Phenotype Ontology

anomaly in the average weight of the female reproductive gland containing the germ cells

Exact source: MP:0004854

Members (48):
Ahr Amh Aqp4 Aspm Atr Bmi1 Cep250 Cftr Cpeb3 Csf2 Ddx20 Dmc1 Dnd1 Ezhip Faap100 Fshr Galp Gata4 Gnrhr Hsd17b1 Inha Kiss1r Lhcgr Lin28a Mark2
Mcph1 Mir505 Nos1 Npc1 Nr5a1 Nsmf Pappa Prokr2 Sh2b1 Six6 Spo11 Swsap1 Sycp1 Tac2 Terb2 Tet1 Tmco1 Ubb Ube3a Vgf Zfp296 Zp3 Zswim7
